Organism: Danio rerio
Source: ZFIN single-gene phenotypes, by affected structure or process
Aspect: biological process

Genes whose perturbation gives this phenotype (1):
- psmb1: (disrupted) psmb1<hi2939Tg/hi2939Tg> ZDB-PUB-240823-2

Phenotype: proteasome assembly
The aggregation, arrangement and bonding together of a mature, active proteasome complex.
Identifier: GO:0043248
Synonyms: proteasome complex assembly; proteasome maturation
Parent terms: is a protein-containing complex assembly
